Organism: Mus musculus
Source: miEAA, miRWalk GO mature

microRNAs (25):
mmu-miR-219a-5p mmu-miR-30e-5p mmu-miR-297a-5p mmu-miR-24-3p mmu-miR-34b-5p mmu-miR-19b-3p mmu-miR-541-5p mmu-miR-122-5p mmu-miR-9-5p mmu-miR-17-5p mmu-miR-7b-5p mmu-miR-136-5p mmu-miR-425-5p mmu-let-7b-5p mmu-miR-181a-5p mmu-miR-149-5p mmu-miR-758-3p mmu-miR-301b-3p mmu-miR-15a-5p mmu-miR-145a-5p mmu-miR-223-3p mmu-miR-362-5p mmu-miR-324-3p mmu-miR-26a-5p mmu-miR-340-5p

microRNA set: GO0016529 sarcoplasmic reticulum
